Organism: Rattus norvegicus
Source: Gene Ontology annotations
Aspect: biological process
Evidence codes: ISS sequence or structural similarity

Genes annotated directly (1):
- Sirt2 (sirtuin 2): involved in, ISS

GO term: peptidyl-lysine deacetylation
The removal of an acetyl group from an acetylated lysine residue in a peptide or protein.
Identifier: GO:0034983
Parent terms: is a protein deacetylation; is a peptidyl-lysine modification
